Organism: Rattus norvegicus
Source: Gene Ontology annotations
Aspect: molecular function
Evidence codes: IDA direct assay; IEA electronic annotation; ISO sequence orthology

Genes annotated directly (1):
- Aadac (arylacetamide deacetylase): enables, IDA PMID:37002641; IEA; ISO

GO term: arylalkyl acylamidase activity
Catalysis of the reaction: H2O + N-acetylarylalkylamine = acetate + arylalkylamine.
Identifier: GO:0047416
Parent terms: is a hydrolase activity, acting on carbon-nitrogen (but not peptide) bonds, in linear amides
